# antigen processing and presentation of endogenous peptide antigen via MHC class I via ER pathway, TAP-independent (GO:0002486)

Organism: Mus musculus
Source: miEAA, GO Annotations indirect mature

microRNAs (61):
mmu-miR-329-3p mmu-miR-181c-5p mmu-miR-673-3p mmu-miR-148b-3p mmu-miR-362-3p mmu-miR-181a-5p mmu-miR-1194 mmu-miR-3110-5p mmu-miR-5125 mmu-miR-674-5p mmu-miR-5127 mmu-miR-1224-5p mmu-miR-546 mmu-miR-194-5p mmu-miR-24-3p mmu-miR-291a-5p mmu-miR-324-3p mmu-miR-466f-5p mmu-miR-181b-5p mmu-miR-122-5p mmu-miR-302d-3p mmu-miR-409-3p mmu-miR-3471 mmu-miR-1968-5p mmu-miR-509-5p
mmu-miR-3106-5p mmu-miR-335-5p mmu-miR-294-3p mmu-miR-3473c mmu-miR-378a-3p mmu-miR-5114 mmu-miR-302b-3p mmu-miR-712-5p mmu-miR-486b-5p mmu-miR-126a-5p mmu-miR-181d-5p mmu-miR-3058-5p mmu-miR-291a-3p mmu-miR-1894-5p mmu-miR-5133 mmu-miR-493-3p mmu-miR-1195 mmu-miR-486a-5p mmu-miR-1960 mmu-miR-3089-5p mmu-miR-148a-3p mmu-miR-3475-3p mmu-miR-3473d mmu-miR-669n mmu-miR-466i-3p
mmu-miR-150-5p mmu-miR-295-3p mmu-miR-592-5p mmu-miR-105 mmu-miR-291b-5p mmu-miR-328-3p mmu-miR-152-3p mmu-miR-3077-3p mmu-miR-331-3p mmu-miR-302a-3p mmu-miR-3074-1-3p
